Set: decreased b-1a cell number
Species: Mus musculus (genes given as human orthologs)
Database: Harmonizome dataset MPO Gene-Phenotype Associations
Description: reduced number of the B-1 B cell subset bearing the CD5 surface marker (Mammalian Phenotype Ontology, MP_0008168)
Link: http://www.informatics.jax.org/searches/Phat.cgi?id=MP:0008168
Set type: phenotype
Association: gene-phenotype associations from phenotyping studies of knockout mice
Measurement: association by various assays depending on phenotype

Genes (27):
- TLR8 (toll like receptor 8)
- CR2 (complement C3d receptor 2)
- DAPP1 (dual adaptor of phosphotyrosine and 3-phosphoinositides 1)
- ZEB1 (zinc finger E-box binding homeobox 1)
- SPI1 (Spi-1 proto-oncogene)
- IL6ST (interleukin 6 cytokine family signal transducer)
- SEMA4D (semaphorin 4D)
- SIAE (sialic acid acetylesterase)
- ARID3A (AT-rich interaction domain 3A)
- CDH17 (cadherin 17)
- MALT1 (MALT1 paracaspase)
- BTK (Bruton tyrosine kinase)
- NFKBID (NFKB inhibitor delta)
- ATP11C (ATPase phospholipid transporting 11C (ATP11C blood group))
- HAX1 (HCLS1 associated protein X-1)
- SFN (stratifin)
- CD79A (CD79a molecule)
- CARD11 (caspase recruitment domain family member 11)
- BLNK (B cell linker)
- IKZF1 (IKAROS family zinc finger 1)
- ETS1 (ETS proto-oncogene 1, transcription factor)
- CD81 (CD81 molecule)
- PLCL2 (phospholipase C like 2)
- CD79B (CD79b molecule)
- THEMIS (thymocyte selection associated)
- PIK3AP1 (phosphoinositide-3-kinase adaptor protein 1)
- PRKCB (protein kinase C beta)
